Organism: Bos taurus
Source: Gene Ontology annotations
Aspect: biological process
Evidence codes: IEA electronic annotation

Genes annotated directly: involved in, IEA (4):
- TRPA1 (transient receptor potential cation channel subfamily A member 1)
- OPRD1 (opioid receptor delta 1)
- EDN1 (endothelin 1)
- EDNRA (endothelin receptor type A)

Further genes annotated to more specific terms (91):
A0AAA9S7P6, A0AAA9TM82, A0ABI0P1I9, ABCG2, ADH4, ADH5, ADK, AIFM2, AKR1A1, ALDH1A1, ALDH2, ALDH3A1, ALOX5AP, AMBP, APOA4, APOE, AQP8, ATP7B, CAT, CCS, CLIC1, CP, CYGB, DUOX1, DUOX2,
ESD, F1MNQ4, FABP1, GATD1, GPX1, GPX2, GPX3, GPX4, GPX5, GPX7, GPX8, GSR, GSTA1, GSTK1, GSTO2, HAGH, HAGHL, LANCL1, LOC783879, LOC785216, LPO, LTC4S, MAPDA, MB, MGST1,
MGST2, MGST3, MPO, MT3, MTARC1, MTARC2, NQO1, NXN, PARK7, PGP, PNKD, PRDX1, PRDX2, PRDX3, PRDX4, PRDX5, PRDX6, PRXL2A, PTGES, PTGS1, PTGS2, PXDN, RAB40B, RDH12, SELENOT,
SESN2, SLC11A1, SLC22A2, SLC29A4, SLC39A8, SOD1, SOD2, SOD3, SRXN1, TP53INP1, TPO, TST, TXNRD1, TXNRD2, TXNRD3, UBIAD1

GO term: cellular response to toxic substance
Any process that results in a change in state or activity of a cell (in terms of movement, secretion, enzyme production, gene expression, etc.) as a result of a toxic stimulus.
Identifier: GO:0097237
Parent terms: is a response to toxic substance; is a cellular response to chemical stimulus
Child terms with annotated genes: cellular detoxification (91)
